# nitrite reductase activity

Organism: Macaca mulatta
Source: Gene Ontology annotations
Aspect: molecular function
Evidence codes: IBA biological aspect of ancestor; IEA electronic annotation; ISS sequence or structural similarity

Catalysis of the reaction: nitrite + acceptor = product(s) of nitrate reduction + reduced acceptor.

Genes annotated directly (4):
- MTARC1 (mitochondrial amidoxime reducing component 1): enables, IEA
- SUOX (sulfite oxidase): enables, IEA
- MB (myoglobin): enables, IBA; IEA
- NGB (neuroglobin): enables, IEA; ISS

Further genes annotated to more specific terms (2):
- CYB5R3 (cytochrome b5 reductase 3)
- CYB5B (cytochrome b5 type B)

Identifier: GO:0098809
Parent terms: is a oxidoreductase activity, acting on other nitrogenous compounds as donors
Child terms with annotated genes: nitrite reductase (NO-forming) activity (2)
